# DNA-templated transcription initiation

Organism: Escherichia coli K-12
Source: Gene Ontology annotations
Aspect: biological process
Evidence codes: IBA biological aspect of ancestor; IDA direct assay; IEA electronic annotation; IMP mutant phenotype

The initial step of transcription, consisting of the assembly of the RNA polymerase preinitiation complex (PIC) at a gene promoter, as well as the formation of the first few bonds of the RNA transcript. Transcription initiation includes abortive initiation events, which occur when the first few nucleotides are repeatedly synthesized and then released, and ends when promoter clearance takes place.

Genes annotated directly (14):
- aaeR (DNA-binding transcriptional activator AaeR): acts upstream of or within, IMP PMID:15489430
- fecI (RNA polymerase sigma factor FecI): acts upstream of or within, IMP PMID:7557462 | involved in, IEA
- fliA (RNA polymerase sigma factor FliA): involved in, IDA PMID:2644646; IEA
- greB (transcription elongation factor GreB): acts upstream of or within, IDA PMID:8524809
- hyfR (DNA-binding transcriptional activator HyfR): acts upstream of or within, IMP PMID:14702328
- rpoA (RNA polymerase subunit alpha): involved in, IDA PMID:2644646; IDA PMID:29581236; IDA PMID:31131408
- rpoB (RNA polymerase subunit beta): involved in, IDA PMID:2644646; IDA PMID:29581236; IDA PMID:31131408; IBA
- rpoC (RNA polymerase subunit beta'): involved in, IDA PMID:2644646; IDA PMID:29581236; IDA PMID:31131408
- rpoD (RNA polymerase sigma factor RpoD): involved in, IDA PMID:29581236; IEA
- rpoE (RNA polymerase sigma factor RpoE): involved in, IDA PMID:31131408; IEA
- rpoH (RNA polymerase sigma factor RpoH): involved in, IEA
- rpoN (RNA polymerase sigma factor RpoN): involved in, IEA
- rpoS (RNA polymerase sigma factor RpoS): acts upstream of or within, IDA PMID:8218173 | involved in, IEA
- rpoZ (RNA polymerase subunit omega): involved in, IDA PMID:2644646; IDA PMID:29581236; IDA PMID:31131408; IBA

Complexes and other annotated entities (3):
- DNA-directed RNA polymerase holoenzyme complex, Sigma70 variant: involved in, IDA PMID:29581236
- DNA-directed RNA polymerase holoenzyme complex, SigmaF variant: involved in, IDA PMID:2644646
- DNA-directed RNA polymerase holoenzyme complex, SigmaE variant: involved in, IDA PMID:31131408

Identifier: GO:0006352
Synonyms: DNA-dependent RNA polymerase complex assembly at promoter; DNA-dependent transcription, initiation; DNA-templated transcription, initiation; initiation of DNA-dependent transcription; initiation of transcription, DNA-dependent
Parent terms: is a RNA biosynthetic process; part of DNA-templated transcription
